Organism: Homo sapiens
Source: Enrichr library DepMap WG CRISPR Screens Sanger CellLines 2019
Set type: genes whose CRISPR knockout reduces the fitness of a cancer cell line
Resource: https://depmap.org/

Genes (164):
CFL1, DDX3X, LLPH, DEFB103B, VHL, LCN8, YY1, H3C15, STX4, FRG2C, UBE3A, INTS12, RFC1, CFC1B, KIF18B, DNAJC9, MCL1, RAF1, DNAJC19, DNAAF10, EXTL3, UBR5, AMY1B, NOLC1, INS,
PPIL1, POTEG, CHD4, SLC25A5, HSPD1, ANKRD36, NDUFS2, TRMO, XRN1, CLDN1, TTF1, CCDC12, CLCC1, ENAH, SKA3, PSMD10, CEP192, ACIN1, RPS19BP1, ISY1-RAB43, FAM133B, SLC25A38, PTMA, KIF20A, HAPLN2,
DSTN, COX19, UBE2H, DPAGT1, YWHAZ, WAPL, SLF2, NOTCH2NLA, CHST8, MTAP, NDE1, KLF5, RGPD2, MUC20, PIM1, KRTAP4-12, SKP2, BAP1, NXF1, LCE3D, GAB1, NSMCE4A, PPIE, NSMCE3, HEMGN,
COX6B1, KCTD9, C19orf53, FNBP4, COQ4, SART1, FOXE1, ZMAT5, FAR2, PPP2R3C, NBPF6, SNAP23, FAM120A2P, MAEA, ST3GAL1, CNOT1, VPS37A, MBTPS2, MYBL2, PARL, PSMD8, CENPT, ADAR, SFSWAP, SMS,
TACC3, COX6A1, CWF19L2, WNK1, DCTN4, BMP8A, C6orf89, H2AC20, CMTR1, H2AC7, PRAMEF1, SCAP, MARS2, CCDC174, TMEM258, FAM91A1, SLC39A10, WDR26, EGFR, RPN2, SHC1, NCKAP5L, ATP5MC2, GABARAP, BTAF1,
FECH, HSP90B1, H2AC12, ARHGAP19, BRD7, USP7, FBXO42, HUWE1, DDX19A, EDC4, GTF2IRD2B, DYRK1A, ATP5F1B, PELO, DCP2, METTL15, PPP4R2, RNF4, NUP58, SMG7, KRT86, PSMG2, COX20, LCE5A, OTUD5,
CD86, RPN1, ERBB2, SOX2, NOC4L, SRP72, RBM27, GAR1, YPEL5, ADRM1, BORA, NACA, ZER1, STXBP3

Gene set: UPCI-SCC-090
